Organism: Mus musculus
Source: Gene Ontology annotations
Aspect: molecular function
Evidence codes: IBA biological aspect of ancestor; IDA direct assay; IEA electronic annotation; IMP mutant phenotype; ISO sequence orthology; ISS sequence or structural similarity

Genes annotated directly (1):
- Ivd: enables, IMP PMID:30709776; IDA (part of L-leucine catabolic process) PMID:6304077; IEA; ISS; 2 more

GO term: 3-methylbutanoyl-CoA dehydrogenase activity
Catalysis of the reaction: 3-methylbutanoyl-CoA + H+ + oxidized [electron-transfer flavoprotein] = 3-methyl-(2E)-butenoyl-CoA + reduced [electron-transfer flavoprotein].
Identifier: GO:0008470
Synonyms: isovaleryl-CoA dehydrogenase activity
Parent terms: is a short-chain fatty acyl-CoA dehydrogenase activity
